GO term: negative regulation of pancreatic juice secretion
Species: Gallus gallus
Database: Gene Ontology annotations
Description: Any process that decreases the rate, frequency or extent of pancreatic juice secretion, the regulated release of pancreatic juice by the exocrine pancreas into the upper part of the intestine.
Identifier: GO:0090188
Parent terms: is a negative regulation of secretion; is a negative regulation of digestive system process; is a regulation of pancreatic juice secretion
Regulates: negatively regulates pancreatic juice secretion
Aspect: biological process
Evidence codes: IEA electronic annotation

Genes annotated directly (2):
- NR1H3 (nuclear receptor subfamily 1 group H member 3): involved in, IEA
- STK39 (serine/threonine kinase 39): involved in, IEA
